Disease: Tietze's syndrome
Species: Xenopus laevis
Database: Alliance of Genome Resources disease annotations
Description: A cartilage disease that is characterized by localized tenderness and non-suppurative swelling, typically associated with the 2nd or 3rd costal cartilages unilaterally caused by inflammation of one or more of the costal cartilages and that has symptom anterior chest pain.
Identifier: DOID:14021
Synonyms: costal chondritis; costalchondritis; costochondral junction syndrome; costochondritis; slipping rib syndrome; Tietze's disease
Parent terms: is a cartilage disease; is a syndrome
Evidence codes: IEA electronic annotation

Associated genes (2):
- mitf.L (melanocyte inducing transcription factor L homeolog): implicated via orthology, IEA based on MITF (Hsa)
- mitf.S (melanocyte inducing transcription factor S homeolog): implicated via orthology, IEA based on MITF (Hsa)
